Organism: Drosophila melanogaster
Source: Gene Ontology annotations
Aspect: molecular function
Evidence codes: IEA electronic annotation

Genes annotated directly (1):
- GatB (Glutamyl-tRNA amidotransferase, subunit B): enables, IEA

Further genes annotated to more specific terms (6):
- AsnS (Asparagine synthetase)
- bur (burgundy)
- GatA (Glutamyl-tRNA amidotransferase, subunit A)
- Nadsyn (NAD synthetase)
- Pfas (Phosphoribosylformylglycinamidine synthase)
- r (rudimentary)

GO term: carbon-nitrogen ligase activity, with glutamine as amido-N-donor
Catalysis of the transfer of the amide nitrogen of glutamine to a substrate. Usually composed of two subunits or domains, one that first hydrolyzes glutamine, and then transfers the resulting ammonia to the second subunit (or domain), where it acts as a source of nitrogen.
Identifier: GO:0016884
Parent terms: is a ligase activity, forming carbon-nitrogen bonds
Child terms with annotated genes: GMP synthase (glutamine-hydrolyzing) activity (1); NAD+ synthase (glutamine-hydrolyzing) activity (1); asparagine synthase (glutamine-hydrolyzing) activity (1); carbamoyl-phosphate synthase (glutamine-hydrolyzing) activity (1); phosphoribosylformylglycinamidine synthase activity (1); glutaminyl-tRNA synthase (glutamine-hydrolyzing) activity (2)
